# cytomegalovirus retinitis

Organism: Mus musculus
Source: Rat Genome Database disease ontology annotations
Evidence codes: IEP expression pattern; IMP mutant phenotype; ISO sequence orthology

A retinitis that has material basis in Cytomegalovirus.

Genes annotated directly (6):
- Ripk3 (receptor-interacting serine-threonine kinase 3): IEP PMID:29853772
- H2-Q4 (histocompatibility 2, Q region locus 4): ISO PMID:11564593
- Tnfrsf1a (tumor necrosis factor receptor superfamily, member 1a): IMP PMID:17389501
- Il10 (interleukin 10): IEP PMID:23415673
- Tnf (tumor necrosis factor): IEP PMID:17389501; IMP PMID:22072377
- H2-M2 (histocompatibility 2, M region locus 2): ISO PMID:11564593

Identifier: DOID:0080160
Synonyms: CMV retinitis; cytomegaloviral retinitis
Parent terms: is a retinitis; is a Viral Eye Infections; is a Cytomegalovirus Infections
